GTPase activity
Candida tropicalis MYA-3404, Gene Ontology annotations

Catalysis of the reaction: GTP + H2O = GDP + H+ + phosphate.

Identifier: GO:0003924
Parent terms: is a ribonucleoside triphosphate phosphatase activity
Aspect: molecular function
Evidence codes: IEA electronic annotation

Genes annotated directly: enables, IEA (37):
CRL1, CTRG_00283, CTRG_01147, CTRG_01489, CTRG_03582, CTRG_04369, CTRG_04392, CTRG_04976, DNM1, EFT2, FUN12, FZO1, GCD11, GSP1, IFM1, MEF2, MTG2, RAS1, RAS2, RHB1, RHO3, RIA1, RSR1, SAR1, SEC4,
SNU114, SRP101, SRP54, SUP35, TEF1, TEF2, TEM1, TUB1, TUB2, TUB4, TUF1, VPS1
